Organism: Rattus norvegicus
Source: miEAA, GO Annotations indirect mature

microRNAs (11):
- rno-miR-29a-3p
- rno-miR-29b-3p
- rno-let-7d-5p
- rno-miR-181d-3p
- rno-miR-203a-3p
- rno-miR-30a-5p
- rno-miR-200a-3p
- rno-miR-145-5p
- rno-miR-133a-3p
- rno-miR-350
- rno-miR-150-5p

microRNA set: neuron development (GO:0048666)
